Organism: Drosophila melanogaster
Source: FlyBase gene groups

Members (1):
- Gga (Golgi-localized, gamma-adaptin ear containing, ARF binding protein)

Gene group: Golgi-localizing, gamma-adaptin ear domain homology, arf-binding proteins (GGA)
Identifier: FBgg0000082
Parent terms: subgroup of Intracellular transport coat, scaffold and adaptor proteins (ITCSAP)
